# regulation of viral process

Organism: Homo sapiens
Source: Harmonizome dataset GO Biological Process Annotations 2015
Set type: biological process

Any process that modulates the rate or extent of the viral life cycle, the set of processes by which a virus reproduces and spreads among hosts. (Gene Ontology, GO_0050792)

Genes (173):
ADAR ADARB1 APCS APOBEC3C APOBEC3F APOBEC3G APOBEC3H APOE BCL2 BST2 BTBD17 CCL3 CCL5 CCNH CCNK CCNT1 CD28 CDK7 CDK9 CHD1 CHMP2A CHMP2B CHMP4B CHMP4C CTDP1
CXCL8 DDB1 DDX3X DDX5 DICER1 EIF2AK2 ELL ELOA ELOB ELOC EP300 ERCC2 ERCC3 FAM111A FCN1 FCN3 GSN GTF2F1 GTF2F2 GTF2H1 GTF2H3 GTF2H4 HACD3 HDAC1 HMGA2
HPN HS3ST5 IFI16 IFIT1 IFITM1 IFITM2 IFITM3 IFNA2 IFNB1 IFNL3 ILF3 INPP5K ISG15 ISG20 JUN LEF1 LTF MAVS MBL2 MDFIC MID2 MNAT1 MVB12A MVB12B MX1
NCBP1 NCBP2 NECTIN2 NELFA NELFB NELFCD NELFE NR5A2 OAS1 OAS3 OASL PARP10 PC PFN1 PKN2 PLSCR1 PM20D1 PML POLR2A POLR2B POLR2C POLR2D POLR2E POLR2F POLR2G
POLR2H POLR2I POLR2J POLR2K POLR2L POU2F3 PPIA PPIB PPID PPIE PPIH PRKN PROX1 PTX3 RAB7A RAD23A REST RNASEL RSAD2 RSF1 SLPI SMARCA4 SMARCB1 SNF8 SNW1
SNX3 SP1 SRPK1 SRPK2 SSRP1 STAT1 STAU1 SUPT16H SUPT4H1 SUPT5H TAF11 TARBP2 TARDBP TBC1D20 TCEA1 TFAP4 TMEM250 TMPRSS2 TNF TNIP1 TOP2A TRIM10 TRIM11 TRIM13 TRIM14
TRIM15 TRIM21 TRIM25 TRIM26 TRIM27 TRIM28 TRIM31 TRIM32 TRIM35 TRIM38 TRIM5 TRIM56 TRIM62 TRIM8 TSG101 VAPA VAPB VPS37B VPS4A VPS4B YTHDC2 ZC3HAV1 ZNF639

Link: http://amigo.geneontology.org/amigo/term/GO:0050792
